# PMC5884424-NIHMS74384-supplement-Supplementary Table 9.Xlsx-Deg CMP Vs GMP up-Unnamed 0

Organism: Homo sapiens
Source: Enrichr library Rummagene signatures
Set type: gene sets mined from supplementary tables of open-access papers
Resource: https://rummagene.com/

Labelled up (25):
AMHR2 AOAH BEND7 CDK1 CRHBP CXADR DHRS9 EPOR EVA1C FAM178B FREM1 GATA1 GDPD1 HBB HBD KEL KLHL27 MEIS1 MLLT3 MYH10 PDZD8 SGIP1 STXBP6 ZMYND8 ZNF334

Study: PMC5884424
